Organism: Homo sapiens
Source: Enrichr library DisGeNET
Set type: genes associated with a disease
Resource: https://www.disgenet.org

Genes (12):
- FLVCR1 (FLVCR choline and heme transporter 1)
- FXN (frataxin)
- KIF1A (kinesin family member 1A)
- POLG (DNA polymerase gamma, catalytic subunit)
- RETREG1 (reticulophagy regulator 1)
- RRM2B (ribonucleotide reductase regulatory TP53 inducible subunit M2B)
- SACS (sacsin molecular chaperone)
- SCN9A (sodium voltage-gated channel alpha subunit 9)
- SLC12A6 (solute carrier family 12 member 6)
- SPTLC1 (serine palmitoyltransferase long chain base subunit 1)
- TYMP (thymidine phosphorylase)
- WNK1 (WNK lysine deficient protein kinase 1)

Set: Decreased sensory nerve conduction velocity
